# Ki8751

Organism: Homo sapiens
Source: Probes & Drugs

Targets (7):
- AXL (AXL receptor tyrosine kinase): biochemical pActivity 6.44
- FGFR2 (fibroblast growth factor receptor 2): biochemical pActivity 6.77
- KDR (kinase insert domain receptor): biochemical pActivity 8.4
- KIT (KIT proto-oncogene, receptor tyrosine kinase): biochemical pActivity 7.4
- PDGFRA (platelet derived growth factor receptor alpha): biochemical pActivity 7.17
- PK6: biochemical pActivity 7.85
- RORC (RAR related orphan receptor C): biochemical pActivity 4.75
